# GO0010332 response to gamma radiation

Organism: Rattus norvegicus
Source: miEAA, miRWalk GO mature

microRNAs (11):
rno-let-7a-5p, rno-miR-1-3p, rno-miR-145-5p, rno-miR-15b-5p, rno-miR-16-5p, rno-miR-18a-5p, rno-miR-30a-5p, rno-miR-30b-5p, rno-miR-30c-5p, rno-miR-30d-5p, rno-miR-30e-5p
